Gene set: PMC9538974-JCB 202111137 TableS3.xlsx-AD16 EX527 Up Genes GO BP-Unnamed 103
Species: Homo sapiens
Database: Enrichr library Rummagene signatures
Study: PMC9538974
Set type: gene sets mined from supplementary tables of open-access papers
Resource: https://rummagene.com/

Labelled up (20):
MBOAT7, NR0B1, SFRP5, MLST8, TMEM38B, PDLIM5, DENND4C, LAMA3, SYNGAP1, TAOK3, NUAK1, PLXNA4, TPCN1, PTPRS, RAB11FIP5, DMPK, TBL1Y, MYLK, SHANK1, TBL1X
